# Meckel syndrome 8

Organism: Xenopus tropicalis
Source: Alliance of Genome Resources disease annotations
Evidence codes: IEA electronic annotation

A Meckel syndrome that has material basis in an autosomal recessive mutation of the TCTN2 gene on chromosome 12q24.31.

Associated genes (1):
- tctn2 (tectonic family member 2): implicated via orthology, IEA based on TCTN2 (Hsa)

Identifier: DOID:0070122
Synonyms: Meckel-Gruber syndrome, type 8; Meckel syndrome type 8; MKS8
Parent terms: is a Meckel syndrome
